Transcription factor: ZNF483 (zinc finger protein 483)
Species: Homo sapiens
Database: ChEA3, GTEx co-expression library
Content: the 300 genes whose expression follows the factor's most closely across GTEx samples

Co-expressed genes (300):
PHC1, ZNF793, TSPYL2, GPRASP1, L3MBTL1, KPNA5, AHI1, RTL5, ZNF540, ZSCAN18, SLC25A27, TMEM8B, ICA1L, MYEF2, TRPC1, BBS1, IFT172, DTX3, CEP126, CPLANE1, ARMCX4, BLTP1, CAPRIN2, ZFP28, EML5,
ZNF177, MC1R, TNRC6C, PHF1, PCDHA2, ANKRD36, POGZ, WDR19, CLCN6, MELTF-AS1, ZNF135, CCDC66, SEPTIN7P2, NISCH, NBEA, CIC, ZNF471, ZNF876P, CTSF, EXTL3-AS1, PAXBP1-AS1, PPP1CA, ZNF607, KMT2A, ATN1,
GPR173, CELSR3, MPP2, IFT38, CFAP36, ZBED8, SYT14, SYNE1, SAFB2, FAM66C, MATCAP1, CYP51A1-AS1, RTEL1, LRP2BP, GRIK5, TCEA2, PCDHA3, ZNF667-AS1, GNB3, CCDC181, FAM228B, LUC7L3, CROCCP3, IFT81, DDX24,
ZNF596, TRMT11, ZNF529, MAMDC2-AS1, TTC8, ZNF451, ZRANB2, ARHGAP33, AGO3, DNAJC18, CELF6, ZNF334, DOP1A, SLC4A8, FAM184A, GNL1, ZIM2, VAMP4, RIC3, PLEKHA3, PNISR, ZNF248, NINL, UNC79, CATSPER2,
CRAMP1, MORN1, ZNF709, CDK20, RNPEPL1, TSC2, GNB5, ZC3H12B, ZDBF2, POMT1, VPS25, PRPF40B, DZIP3, SPACA6, PRRT2, DRC4, CSRNP2, ATP8A2, CPEB1, CCDC30, SCNN1D, USP11, IGDCC3, DMTF1, ATXN2,
ZNF10, LAS1L, ANKRD6, BBIP1, PHF2, P3H3, ASIC3, ZNF382, WDR17, ZSCAN1, TUB, KSR2, CFAP91, PCDHB18P, UNC80, KIAA1328, MECP2, DCUN1D4, APEX2, ZNF638, ZNF415, UPF3A, LENG8, AKAP8L, P4HTM,
TP53BP1, HDAC6, MAPK8IP3, SALL2, LAMTOR2, ZNF568, MEG3, MLX, FAM153B, MAP3K12, ZNF461, ACD, HECTD4, RPIA, DPY19L2P4, RNF139-DT, TTC3, CAPS2, MICAL3, C20orf203, EOLA2-DT, CFAP298, CEP164, SEC31B, PHF21B,
ANKS3, NF1, TTBK2, CPEB1-AS1, ZNF667, LINC01567, SLC24A5, ZNF821, BBS5, TCTN2, SLC35A4, CHIC1, LINC00632, COL11A2, ZBTB4, CEP290, FLAD1, TCEAL2, ZNF660, LINC02102, FBXL2, AHI1-DT, TUBE1, PIP5K1C, DZIP1,
POU2F1, SMARCC2, SLC41A3, FZR1, DXO, DPP9, CCDC180, TNRC6A, OPRM1, PCDHB5, TNKS, ZNF512, MAGED2, CIRBP, TMEM63C, GRM6, GARNL3, ZNF83, IFT140, NUMBL, LRRC37A3, CDC42BPA, MICU3, EID2B, DCTPP1,
MADD, PTOV1, TSC1, GRID2, MAPKBP1, TMEM25, ZNF610, ZSWIM5, NDUFA6-DT, TBC1D22A, CCDC148, ZNF599, RING1, DPP3, SMG6, APRT, ZNF585A, NOP10, LURAP1, GPRASP2, IRAK1, FZD3, PNMA1, ABCB9, ASXL3,
RBFOX2, LRCH2, PLXNA3, ZNF175, MSI1, BAZ2B, LONRF2, NLGN2, FBXO21, INTU, SUGP2, STK33, KCTD7, PCDHA9, XKR7, KLHL3, TNIP1, CDK9, EOLA1-DT, TDRP, WDR48, CEP295, EPM2AIP1, PCDHB15, ZNF528,
DGKE, TOMM22, SMUG1, PCDHB17P, VPS26C, C19orf81, LZTFL1, TRO, ITPA, LIFR-AS1, ZCCHC14, ZFP30, ARID4B, ZNF446, ATF2, FAM135B, CHMP6, FAM153CP, LYPLA2, PER3, NAALAD2, PCDHB10, CDRT4, SRSF12, WBP1
